# smooth muscle tissue development (GO:0048745)

Organism: Mus musculus
Source: miEAA, GO Annotations indirect mature

microRNAs (63):
mmu-let-7b-5p, mmu-miR-103-3p, mmu-miR-106b-5p, mmu-miR-1192, mmu-miR-124-3p, mmu-miR-128-3p, mmu-miR-129-5p, mmu-miR-136-5p, mmu-miR-137-3p, mmu-miR-149-5p, mmu-miR-15a-5p, mmu-miR-17-5p, mmu-miR-181a-5p, mmu-miR-188-3p, mmu-miR-1897-5p, mmu-miR-190a-5p, mmu-miR-208a-3p, mmu-miR-208b-3p, mmu-miR-20a-5p, mmu-miR-2183, mmu-miR-223-3p, mmu-miR-24-3p, mmu-miR-29a-3p, mmu-miR-29b-1-5p, mmu-miR-301b-3p,
mmu-miR-3057-3p, mmu-miR-3071-5p, mmu-miR-3101-5p, mmu-miR-329-3p, mmu-miR-335-3p, mmu-miR-340-5p, mmu-miR-344b-3p, mmu-miR-344d-3p, mmu-miR-344e-3p, mmu-miR-34a-5p, mmu-miR-34b-5p, mmu-miR-362-3p, mmu-miR-375-3p, mmu-miR-381-3p, mmu-miR-410-3p, mmu-miR-425-5p, mmu-miR-465a-5p, mmu-miR-465b-5p, mmu-miR-465c-5p, mmu-miR-466d-5p, mmu-miR-466f-3p, mmu-miR-466i-5p, mmu-miR-466k, mmu-miR-466l-5p, mmu-miR-466q,
mmu-miR-467f, mmu-miR-495-3p, mmu-miR-499-5p, mmu-miR-5101, mmu-miR-539-3p, mmu-miR-541-5p, mmu-miR-568, mmu-miR-669c-3p, mmu-miR-669e-3p, mmu-miR-669f-3p, mmu-miR-692, mmu-miR-758-3p, mmu-miR-9-5p
